Organism: Homo sapiens
Source: Harmonizome dataset GO Molecular Function Annotations 2025
Set type: molecular function
Association: gene-molecular function associations from curated gene annotations
Measurement: association by literature curation

Genes (19):
- METAP1 (methionyl aminopeptidase 1)
- LVRN (laeverin)
- TRHDE (thyrotropin releasing hormone degrading enzyme)
- MMP14 (matrix metallopeptidase 14)
- XPNPEP3 (X-prolyl aminopeptidase 3)
- ANPEP (alanyl aminopeptidase, membrane)
- LNPEP (leucyl and cystinyl aminopeptidase)
- ERAP2 (endoplasmic reticulum aminopeptidase 2)
- METAP1D (methionyl aminopeptidase type 1D, mitochondrial)
- RNPEP (arginyl aminopeptidase)
- XPNPEP1 (X-prolyl aminopeptidase 1)
- MMP16 (matrix metallopeptidase 16)
- ENPEP (glutamyl aminopeptidase)
- RNPEPL1 (arginyl aminopeptidase like 1)
- MMP17 (matrix metallopeptidase 17)
- MMP15 (matrix metallopeptidase 15)
- NPEPPS (aminopeptidase puromycin sensitive)
- LTA4H (leukotriene A4 hydrolase)
- ERAP1 (endoplasmic reticulum aminopeptidase 1)

Gene set: metalloaminopeptidase activity
Catalysis of the hydrolysis of N-terminal amino acid residues from a polypeptide chain by a mechanism in which water acts as a nucleophile, one or two metal ions hold the water molecule in place, and charged amino acid side chains are ligands for the metal ions. (Gene Ontology, GO_0070006)
Link: http://amigo.geneontology.org/amigo/term/GO:0070006
